SOX9 24532713 CHIPSEQ HFSC MOUSE
Mus musculus (genes given as human orthologs), ChEA3, literature ChIP-seq library

Content: genes bound by the factor in one published ChIP-seq study

Putative targets (1275):
AANAT, ABCA1, ABCA4, ABHD12, ABHD2, ABHD5, ABL2, ABLIM1, ABLIM3, ABTB3, ACAD11, ACE, ACLY, ACO2, ACOT11, ACOT7, ACP3, ACSBG1, ACSL3, ACTN1, ACTR1A, ACTR3, ACVR1B, ADAMTS17, ADAMTSL4,
ADGRA3, ADGRG1, ADGRG6, ADGRL3, ADGRV1, AFDN, AFF3, AFMID, AGAP3, AGFG2, AGL, AGO3, AGPAT1, AGRN, AHCYL2, AHNAK, AIG1, AK1, AKNAD1, ALCAM, ALDH1A1, ALDH1L1, ALDH4A1, ANAPC16, ANK1,
ANK3, ANKDD1B, ANKFY1, ANKHD1, ANKRD10, ANKRD55, ANKS1A, ANO2, ANO3, ANO4, ANTXR1, ANXA2, ANXA5, ANXA8, AP1M1, API5, APOC1, APOE, APOOL, APP, AQP3, AQP7, ARAP1, ARF1, ARHGAP18,
ARHGAP26, ARHGAP42, ARHGAP44, ARHGEF18, ARHGEF19, ARHGEF5, ARID1B, ARID4A, ARID5B, ARIH2, ARL15, ARPC5, ART3, ARVCF, ASAP1, ASTN2, ASXL2, ATF7, ATF7IP, ATG7, ATIC, ATL2, ATOX1, ATP12A, ATP13A2,
ATP1A1, ATP1B3, ATP2A2, ATP2A3, ATP2B1, ATP6V1C2, ATP8A2, ATXN1, AUH, AUTS2, BACH1, BAG4, BAIAP2L1, BAMBI, BANF1, BARX2, BBOX1, BCAM, BCAR3, BCKDHB, BCL11A, BCL2L1, BCL7B, BCL9L, BCO1,
BCS1L, BEND3, BHLHE40, BICD2, BIN3, BIRC5, BMAL1, BMF, BMPR1A, BOC, BOK, BRCA1, BSDC1, BTBD9, BUD23, C9, CACNA1C, CACNB1, CACNB4, CAGE1, CALHM5, CALML3, CAMK2G, CAPN1, CAPZA2,
CASQ2, CASZ1, CATSPERD, CAV1, CAVIN1, CAVIN3, CBFB, CBR4, CCDC121, CCDC17, CCDC27, CCDC3, CCDC33, CCDC51, CCDC63, CCDC88A, CCN1, CCND3, CCRL2, CCT6A, CD34, CD44, CD9, CDCP1, CDH1,
CDH23, CDH3, CDK19, CDK5, CDKAL1, CDKN1B, CDKN2AIP, CDON, CDS1, CDV3, CELSR1, CENPP, CEP112, CEP57L1, CERK, CHD7, CHD9, CHDH, CHMP7, CHORDC1, CHST11, CHST12, CHST13, CHST9, CIAO1,
CIC, CITED2, CKMT1A, CLDN1, CLDN8, CLEC2D, CLIC1, CLMN, CLN5, CLNK, CLPP, CLYBL, CNIH3, CNPPD1, CNTNAP2, COL17A1, COL18A1, COL24A1, COL4A1, COL4A2, COL4A3, COL5A1, COL8A2, COLEC10, CORO2A,
CORO2B, CORO7, CPE, CPNE8, CREB5, CRIM1, CRYZL1, CSDE1, CSGALNACT2, CSNK1G2, CSNK2B, CSRNP1, CTBP2, CTDSPL, CTH, CTIF, CTNNB1, CUL1, CXCL14, CYB5D1, CYLD, CYP27A1, CYP39A1, CYTH1, CYYR1,
DAAM1, DAB2IP, DAND5, DAPK2, DCAF5, DCAF6, DCTN5, DDR1, DDX19A, DDX59, DDX6, DENND1A, DENND2C, DENND4C, DEPDC1B, DERL2, DFFB, DGAT1, DGKI, DHFR, DHX35, DIPK1A, DIPK1C, DKK3, DLGAP4,
DLX5, DMKN, DNAAF10, DNAJB1, DNAJC30, DNAJC5, DNAJC5B, DNM3, DOCK1, DOCK2, DOCK8, DPF2, DPH3, DPYD, DRAM1, DRC3, DSG3, DSP, DST, DUOX1, DUSP14, DUSP6, DUSP8, DVL3, DYNC1H1,
DYNC1I2, DYNLL1, ECE1, ECM1, EDNRA, EFNA4, EFNB2, EFS, EGFL6, EGFR, EIF1AD, EIF2AK3, EIF2B1, EIF3K, EIF4A2, EIF4ENIF1, EIPR1, ELMO1, ELOVL6, EMC10, EMID1, EMP2, ENAH, ENO1, ENOX1,
ENPP1, ENPP6, EPB41L4A, EPB41L4B, EPCAM, EPHA2, EPHB1, EPHB4, EPHB6, EPRS1, EPS8L3, ERI3, ETF1, ETFB, ETV4, ETV5, ETV6, EVI5L, EVL, EXOC4, EXT1, EXTL3, EYA2, EZR, FAM117A,
FAM124B, FAM135A, FAM13A, FAM167A, FAM168A, FAM171B, FAM180A, FAM193A, FAM53B, FANK1, FARP1, FAT2, FBRSL1, FBXL17, FBXL18, FBXL19, FBXO28, FGD6, FGFR2, FHAD1, FHIP2B, FKBP5, FLAD1, FLNB, FMN1,
FMNL2, FNTB, FOS, FOSB, FOSL2, FOXA3, FOXO6, FOXP4, FRG1, FRMD4A, FRMD4B, FRY, FRYL, FUBP3, FUT8, FXYD3, FZD2, FZD5, FZD6, FZD7, FZD9, GAB1, GADD45B, GALNT11, GALNT14,
GALNT15, GALNT18, GAREM1, GARIN5A, GASK1B, GBP7, GCLM, GCNT2, GEMIN4, GGNBP1, GKN1, GLCCI1, GLP1R, GMDS, GMPR, GNAI2, GNAZ, GNB1L, GOLGA7, GOLIM4, GPANK1, GPATCH8, GPBP1, GPC3, GPC6,
GPCPD1, GPNMB, GPR132, GPR15, GPR84, GPSM2, GPX1, GRAP, GRHL2, GRID1, GRIK4, GRIPAP1, GRXCR2, GSK3A, GSN, GTF2B, GTF2E1, GTF2F2, GTF2H3, GTF3C6, GUCA2A, GUCY1A1, H2AX, H2AZ2, HAUS3,
HDAC4, HDLBP, HES1, HEXIM2, HHAT, HIF1A, HIP1, HIVEP3, HMCN1, HMG20A, HNRNPC, HNRNPF, HNRNPUL1, HOOK1, HOXA2, HOXB3, HOXC5, HS2ST1, HS6ST1, HSD17B12, HSP90AA1, HSPA13, HSPA14, HSPA1A, HSPB8,
HYOU1, IARS1, ID2, ID4, IFFO2, IFITM10, IFITM2, IFT25, IFT43, IGF1R, IGFBP7, IGLL1, IGSF23, IL17B, IL1RAP, IL20RB, IL31RA, IL33, IL36R, ILKAP, IMMP2L, IMP3, IMPACT, INCENP, INHBB,
INO80D, INPP5A, INPP5D, INPP5K, INTS3, IPMK, IPPK, IQCE, IQGAP1, IQGAP2, IQSEC1, IRF1, IRX4, ISCU, ISM1, ITGA1, ITGA11, ITGA2, ITGA2B, ITGA6, ITGB6, ITGB8, ITM2B, ITPKB, ITPR2,
ITPR3, ITPRID2, ITSN1, ITSN2, JADE2, JAK1, JUP, KANK1, KAT7, KCNB2, KCNC4, KCNE4, KCNH1, KCNJ15, KCNK10, KCNMA1, KCNQ1, KCTD1, KCTD16, KCTD20, KCTD5, KDM3A, KDM4C, KHSRP, KIAA1217,
KIF21A, KIF24, KIFC3, KIRREL1, KLF13, KLF15, KLF6, KLF9, KLHDC4, KLRG2, KMT2E, KPNA3, KRR1, KRT20, KRT222, KRT24, KRT31, KRT32, KRT6A, KRT78, LAD1, LAMA2, LAMA3, LAPTM4A, LAPTM5,
LARS2, LATS2, LBH, LDLRAD3, LEFTY1, LGALS3, LGR4, LGR5, LGR6, LHFPL2, LHFPL7, LHX2, LIMD1, LITAF, LMNA, LMO1, LMO4, LMO7, LMTK2, LONP1, LPCAT2, LPP, LRATD2, LRCH1, LRCH4,
LRIG3, LRP5, LRP6, LRRC27, LRRC30, LRRC36, LRRFIP1, LRWD1, LYPD6, LYPD6B, LYRM1, LYSMD3, LYZL4, MAB21L3, MACF1, MACROD2, MAFF, MANSC1, MAP1LC3B, MAP2K4, MAP3K1, MAPK6, MAPKAPK2, MAPKAPK3, MARK4,
MAST4, MATN2, MAX, MBD2, MBNL1, MBNL2, MCC, MCCC1, MDC1, MDH1, ME3, MED12L, MED13L, MEF2D, MEGF6, MEIS1, MEIS2, MERTK, METTL16, MEX3B, MFAP3L, MFGE8, MGAM, MICAL2, MICAL3,
MICALL1, MICU2, MID1, MIS12, MITF, MLH1, MMD, MORN1, MOXD1, MPC2, MPHOSPH9, MPP7, MRGPRF, MRPL42, MRPL44, MRPL45, MRPS11, MRPS14, MRTFA, MSH3, MSRA, MSRB2, MSRB3, MTARC2, MTERF4,
MTFP1, MTMR12, MTOR, MTRF1L, MTUS1, MXD4, MYH9, MYO18A, MYO1E, MYO9A, MYOF, N4BP2, N4BP3, NAA38, NABP1, NAMPT, NAT10, NAV2, NBL1, NBR1, NCALD, NCEH1, NCKAP5, NCOA3, NCOR2,
NDUFA10, NDUFA11, NDUFS4, NEDD4L, NEDD9, NEK7, NELL1, NFATC1, NFIB, NFIX, NFKB1, NFKBIA, NFX1, NFYB, NGF, NGLY1, NHLRC2, NHSL1, NIBAN1, NKAIN3, NME1, NMU, NOTCH2, NPAS2, NR1H4,
NRBF2, NRP1, NSMCE2, NSUN2, NT5DC2, NTM, NUAK1, NUB1, NUDCD3, NUDT2, NUP133, NUP153, NUP93, NUTF2, NXN, OCM, ODF1, OGDHL, OPHN1, OPLAH, ORAI2, OSBP, OSBPL5, OSGIN1, OSGIN2,
OXNAD1, OXSM, OXTR, P3H2, PABPC4, PALB2, PALLD, PALMD, PAPLN, PAPSS1, PAQR6, PAQR7, PARD3, PARP8, PAWR, PBX1, PBX3, PBX4, PCBP3, PCDH1, PCDH7, PCMTD1, PCNX1, PDE11A, PDE4B,
PDE4D, PDGFA, PDGFB, PDIA4, PDLIM2, PDLIM3, PDLIM4, PDLIM5, PDPK1, PDZD2, PDZRN3, PDZRN4, PERP, PEX10, PFKP, PGM3, PGS1, PHC1, PHLDA3, PHLPP1, PHOSPHO1, PHPT1, PHYHIP, PIEZO1, PIEZO2,
PIGC, PIGN, PIGT, PIGU, PIN4, PIR, PIWIL2, PKD1, PKM, PKNOX2, PKP1, PLA2G4C, PLA2G6, PLB1, PLCB1, PLCG2, PLCL1, PLD1, PLEKHA2, PLEKHA6, PLEKHG3, PLEKHM3, PLIN2, PLPP1, PLXDC1,
PLXNA2, PLXNB2, PNO1, POLN, POLR2E, POLR2I, POLR2M, PON2, POP7, POSTN, POU2F3, POU3F1, PPFIBP1, PPFIBP2, PPL, PPM1H, PPP1R14C, PPP1R3C, PPP1R9B, PPP2R1A, PPP2R3A, PPP2R5D, PPP3CA, PPT2, PPTC7,
PRCC, PRDX1, PRELP, PRICKLE2, PRKCA, PRKCE, PRKCH, PRMT2, PRND, PRR16, PRR5, PRRC2B, PRRT1, PRSS51, PSAP, PSAPL1, PSMB3, PSME3IP1, PTBP1, PTBP2, PTEN, PTGES, PTGES3, PTMA, PTN,
PTPN13, PTPN6, PTPRE, PTPRF, PTPRG, PTPRK, PTPRS, PTPRU, PUM1, PWWP2A, PWWP2B, PXN, PYCARD, RAB11B, RAB11FIP2, RAB11FIP4, RAB11FIP5, RAB1A, RAB31, RAB5B, RABGGTB, RABL3, RAD51B, RAD9B, RAI14,
RALGDS, RALGPS1, RANBP2, RANBP6, RANBP9, RANGAP1, RAPGEF1, RAPGEF4, RBBP8, RBKS, RBM15, RBM20, RBM25, RBM26, RBMS3, RC3H2, RCCD1, REEP3, REEP5, REPS1, RERE, REST, RETREG2, RFLNB, RFX1,
RFX3, RFXANK, RGS12, RGS2, RHBDL3, RHOB, RHOBTB1, RHOF, RIOK1, RIPPLY3, RNF13, RNF139, RNF144B, RNF152, RNF19B, RNF20, RNF5, RORA, RP1L1, RPL18A, RPL23, RPL24, RPL27A, RPS12, RPS15A,
RPS6KA5, RPS7, RPTOR, RRP15, RSBN1L, RSPH4A, RSPRY1, RUMY1, RUNDC1, RUNX1, RWDD2A, RXRA, S100A3, S100A4, SACK1A, SACK1H, SAMD12, SAMD5, SART3, SASH1, SBF1, SBF2, SCAMP3, SCARA5, SCARB2,
SCEL, SCFD2, SCG5, SCN3A, SCNN1B, SCOC, SCRIB, SCX, SDC1, SDF4, SDHB, SDK2, SDR42E1, SEC11A, SEC14L1, SEMA3C, SEMA3E, SENP3, SEPHS2, SERPINA12, SERPINB10, SERPINB2, SERPINB5, SERPINB8, SEZ6,
SF3A3, SF3B2, SFI1, SFR1, SFRP1, SFSWAP, SFXN5, SGCD, SGMS1, SH3PXD2B, SH3RF2, SHC4, SHROOM3, SIK3, SIN3A, SKI, SKP1, SLC10A6, SLC12A8, SLC14A2, SLC16A14, SLC19A2, SLC1A4, SLC20A2, SLC25A13,
SLC25A48, SLC25A5, SLC27A1, SLC2A1, SLC2A6, SLC33A1, SLC34A3, SLC35B1, SLC35D4, SLC38A11, SLC39A10, SLC3A2, SLC4A10, SLC4A2, SLC5A10, SLC67A2, SLC6A2, SLC6A6, SLC7A1, SLC7A10, SLC7A6, SLC9A9, SLCO2A1, SLCO4A1, SLIT3,
SMAP1, SMARCA2, SMARCAD1, SMCR8, SMNDC1, SMOC1, SMTN, SMYD3, SNAPC3, SND1, SNRPA, SNRPD3, SNX20, SNX7, SORBS2, SOSTDC1, SP110, SPAG7, SPARC, SPDL1, SPG11, SPG21, SPG7, SPINK2, SPINK5,
SPOCK1, SPOP, SPRED1, SPSB1, SPTSSB, SRC, SRD5A1, SRGAP1, SRGAP2, SRP9, SSX2IP, ST13, ST3GAL1, ST3GAL2, ST6GALNAC3, STEAP4, STIM1, STK24, STK32C, STON1, STOX2, STX6, SUCO, SUFU, SULF2,
SUN2, SVBP, SVEP1, SYMPK, SYT17, SYTL2, TACC2, TAF10, TAFA4, TAGLN2, TANC1, TARS1, TAX1BP1, TBC1D2, TBC1D20, TBC1D2B, TBC1D8, TBCB, TBL2, TCF3, TCF7L2, TEAD1, TEAD3, TEKT2, TENM2,
TENM4, TENT4B, TESK1, TET3, TEX2, TFAP2A, TFAP2B, TFCP2, TGFBR1, TGM5, THRA, THSD1, TIAM1, TIMCC, TIMP2, TJAP1, TK1, TLE3, TLE4, TM4SF20, TM9SF3, TMCC3, TMCO4, TMCO6, TMEM108,
TMEM11, TMEM127, TMEM140, TMEM167B, TMEM170B, TMEM192, TMEM63A, TMEM65, TMEM88, TMEM95, TMPRSS11E, TMTC1, TMX1, TNC, TNIK, TNNI1, TNRC18, TNRC6C, TNS1, TNS2, TNS3, TNS4, TOB2, TOM1L2, TOMM40,
TOP3A, TOR3A, TPD52, TPK1, TPST1, TPST2, TPT1, TPTE, TRAF3, TRAPPC3, TRIM29, TRIM45, TRIM59, TRNP1, TRPM3, TRPM7, TRPS1, TRPV4, TSC1, TSC22D2, TSPAN18, TSPAN9, TSSC4, TTC21A, TTC39B,
TTF2, TTLL10, TTLL12, TTPA, TUBGCP5, TUFT1, TXNDC8, TXNIP, TXNRD3, UBC, UBE2F, UBE2H, UBE2Q2, UBE4A, UCK2, UCP3, UGGT1, UGT1A1, ULK2, ULK4, UPB1, UPF1, UQCRQ, UROC1, USP10,
USP2, USP44, USP54, UTP25, UTRN, VAC14, VANGL1, VAV3, VCL, VCP, VDAC1, VDR, VEGFD, VIT, VKORC1L1, VLDLR, VPS29, VPS39, VPS53, VSNL1, VTCN1, VWA2, WASF2, WDFY4, WDPCP,
WDR11, WDR35, WDR47, WFDC3, WHRN, WWOX, WWP2, XDH, XPNPEP3, XYLT1, XYLT2, YPEL2, YWHAQ, ZBTB16, ZBTB7C, ZC2HC1C, ZC3H15, ZFC3H1, ZFHX3, ZFP92, ZHX2, ZMIZ1, ZMYND8, ZNRF2, ZSWIM6
